Organism: Mus musculus
Source: miEAA, miRWalk GO mature

microRNAs (4):
mmu-miR-15a-5p, mmu-miR-1a-3p, mmu-miR-362-5p, mmu-miR-449a-5p

microRNA set: GO0051450 myoblast proliferation
